Organism: Gallus gallus
Source: Gene Ontology annotations
Aspect: molecular function
Evidence codes: IBA biological aspect of ancestor; IEA electronic annotation

Genes annotated directly (3):
- APOA5 (apolipoprotein A5): enables, IBA
- APOA4 (apolipoprotein A4): enables, IBA; IEA
- APOA1 (apolipoprotein AI): enables, IBA; IEA

GO term: phosphatidylcholine-sterol O-acyltransferase activator activity
Binds to and increases the activity of phosphatidylcholine-sterol O-acyltransferase.
Identifier: GO:0060228
Parent terms: is a enzyme activator activity
